GOBP_REGULATION_OF_OSSIFICATION
Homo sapiens, MSigDB 2026.2.Hs, GO biological process

regulation of ossification

Exact source: GO:0030278

Members (101):
- ANO6 (anoctamin 6)
- BMP6 (bone morphogenetic protein 6)
- NELL1 (neural EGFL like 1)
- PKDCC (protein kinase domain containing, cytoplasmic)
- NOTCH1 (notch receptor 1)
- ENPP1 (ectonucleotide pyrophosphatase/phosphodiesterase 1)
- TMEM53 (transmembrane protein 53)
- MIR208A (microRNA 208a)
- TENT5A (terminal nucleotidyltransferase 5A)
- ACVR2B (activin A receptor type 2B)
- KREMEN1 (kringle containing transmembrane protein 1)
- FZD9 (frizzled class receptor 9)
- PTK2B (protein tyrosine kinase 2 beta)
- NBR1 (NBR1 autophagy cargo receptor)
- SMAD7 (SMAD family member 7)
- OSR2 (odd-skipped related transciption factor 2)
- NOTUM (notum, palmitoleoyl-protein carboxylesterase)
- SETD2 (SET domain containing 2, histone lysine methyltransferase)
- FGF23 (fibroblast growth factor 23)
- ATP2B1 (ATPase plasma membrane Ca2+ transporting 1)
- TACR1 (tachykinin receptor 1)
- TAC1 (tachykinin precursor 1)
- BMP2K (BMP2 inducible kinase)
- CCN3 (cellular communication network factor 3)
- BMP4 (bone morphogenetic protein 4)
- CCN1 (cellular communication network factor 1)
- TFAP2A (transcription factor AP-2 alpha)
- ZBTB16 (zinc finger and BTB domain containing 16)
- PTPN11 (protein tyrosine phosphatase non-receptor type 11)
- SGMS2 (sphingomyelin synthase 2)
- SLC20A2 (solute carrier family 20 member 2)
- GDF10 (growth differentiation factor 10)
- SMAD6 (SMAD family member 6)
- ECM1 (extracellular matrix protein 1)
- SLC8A1 (solute carrier family 8 member A1)
- DKK1 (dickkopf Wnt signaling pathway inhibitor 1)
- GREM1 (gremlin 1, DAN family BMP antagonist)
- RXRA (retinoid X receptor alpha)
- BMP3 (bone morphogenetic protein 3)
- ADCY10 (adenylate cyclase 10)
- KREMEN2 (kringle containing transmembrane protein 2)
- VDR (vitamin D receptor)
- TXLNG (taxilin gamma)
- BMP2 (bone morphogenetic protein 2)
- WNT5A (Wnt family member 5A)
- ACVR2A (activin A receptor type 2A)
- RXRB (retinoid X receptor beta)
- ACVR1B (activin A receptor type 1B)
- DLK1 (delta like non-canonical Notch ligand 1)
- SFRP1 (secreted frizzled related protein 1)
- STATH (statherin)
- SOST (sclerostin)
- RBPJ (recombination signal binding protein for immunoglobulin kappa J region)
- CCR1 (C-C motif chemokine receptor 1)
- SRGN (serglycin)
- TRPM4 (transient receptor potential cation channel subfamily M member 4)
- OSR1 (odd-skipped related transcription factor 1)
- PTN (pleiotrophin)
- BMPR1B (bone morphogenetic protein receptor type 1B)
- GPM6B (glycoprotein M6B)
- BCOR (BCL6 corepressor)
- WNT4 (Wnt family member 4)
- SMAD2 (SMAD family member 2)
- CYP27B1 (cytochrome P450 family 27 subfamily B member 1)
- CHSY1 (chondroitin sulfate synthase 1)
- ATRAID (all-trans retinoic acid induced differentiation factor)
- RFLNA (refilin A)
- CCL3 (C-C motif chemokine ligand 3)
- LTF (lactotransferrin)
- RFLNB (refilin B)
- SOX11 (SRY-box transcription factor 11)
- ACVR1 (activin A receptor type 1)
- ADGRG6 (adhesion G protein-coupled receptor G6)
- MDK (midkine)
- BMPR2 (bone morphogenetic protein receptor type 2)
- BMPR1A (bone morphogenetic protein receptor type 1A)
- DDR2 (discoidin domain receptor tyrosine kinase 2)
- MGP (matrix Gla protein)
- BGLAP (bone gamma-carboxyglutamate protein)
- LRP4 (LDL receptor related protein 4)
- ISG15 (ISG15 ubiquitin like modifier)
- TMEM119 (transmembrane protein 119)
- SOX9 (SRY-box transcription factor 9)
- OXT (oxytocin/neurophysin I prepropeptide)
- TWIST1 (twist family bHLH transcription factor 1)
- ALOX5 (arachidonate 5-lipoxygenase)
- MEF2C (myocyte enhancer factor 2C)
- PTH (parathyroid hormone)
- ANKH (ANKH inorganic pyrophosphate transport regulator)
- S1PR1 (sphingosine-1-phosphate receptor 1)
- HIF1A (hypoxia inducible factor 1 subunit alpha)
- SIX2 (SIX homeobox 2)
- SMAD3 (SMAD family member 3)
- CCDC134 (coiled-coil domain containing 134)
- AHSG (alpha 2-HS glycoprotein)
- P2RX7 (purinergic receptor P2X 7)
- FBN2 (fibrillin 2)
- ACTN3 (actinin alpha 3)
- ADGRV1 (adhesion G protein-coupled receptor V1)
- KL (klotho)
- BMP7 (bone morphogenetic protein 7)
